Organism: Bos taurus
Source: Gene Ontology annotations
Aspect: biological process
Evidence codes: IBA biological aspect of ancestor; IEA electronic annotation

Genes annotated directly (2):
- ERBB4 (erb-b2 receptor tyrosine kinase 4): involved in, IEA
- NRG3 (neuregulin 3): involved in, IBA; IEA

Further genes annotated to more specific terms (5):
- BTC (betacellulin)
- ERBB2 (erb-b2 receptor tyrosine kinase 2)
- EREG (epiregulin)
- HBEGF (heparin binding EGF like growth factor)
- NRG4 (neuregulin 4)

GO term: ERBB4 signaling pathway
The series of molecular signals initiated by binding of a ligand to the tyrosine kinase receptor ERBB4 on the surface of a cell, and ending with the regulation of a downstream cellular process, e.g. transcription.
Identifier: GO:0038130
Synonyms: ERBB4 signalling pathway; HER4 signaling pathway; receptor tyrosine-protein kinase erbB-4 signaling pathway
Parent terms: is a ERBB signaling pathway
Child terms with annotated genes: ERBB2-ERBB4 signaling pathway (3); ERBB4-ERBB4 signaling pathway (3)
